Organism: Mus musculus
Source: Rat Genome Database disease ontology annotations
Evidence codes: EXP inferred from experiment; IMP mutant phenotype; ISO sequence orthology

Genes annotated directly (18):
- Slc40a1 (solute carrier family 40 (iron-regulated transporter), member 1): ISO from CTD PMID:17052926
- Atp2a2 (ATPase, Ca++ transporting, cardiac muscle, slow twitch 2): ISO PMID:27222135
- Gstt1 (glutathione S-transferase, theta 1): ISO PMID:19838709
- Hamp (hepcidin antimicrobial peptide): ISO PMID:19524651; ISO PMID:19734422; ISO from CTD PMID:20801540
- Gstm1 (glutathione S-transferase, mu 1): susceptibility, ISO PMID:19838709
- Mapt (microtubule-associated protein tau): treatment, ISO PMID:27403880
- Entpd1 (ectonucleoside triphosphate diphosphohydrolase 1): ISO PMID:17119848
- Hamp2 (hepcidin antimicrobial peptide 2): EXP from CTD PMID:19524651
- Hfe: ISO PMID:11869934; ISO PMID:14636644
- Epas1 (endothelial PAS domain protein 1): treatment, IMP PMID:24282296
- Trf (transferrin): ISO from CTD PMID:11110675
- Ggt1 (gamma-glutamyltransferase 1): ISO PMID:9559866
- Bmp6 (bone morphogenetic protein 6): ISO from ClinVar PMID:25741868 | susceptibility, ISO from OMIM
- Cp (ceruloplasmin): ISO from CTD PMID:20801540
- Slc11a2 (solute carrier family 11 (proton-coupled divalent metal ion transporters), member 2): ISO PMID:15459009
- Fth1 (ferritin heavy polypeptide 1): ISO from CTD PMID:11389486; ISO PMID:11389486
- Gpx1 (glutathione peroxidase 1): ISO PMID:16317757
- Ireb2: ISO PMID:19943190

Shown not to apply (1):
- Hfe : no association, ISO PMID:10895137; ISO PMID:14636644

Further genes annotated to more specific terms (17):
- Akr1d1 (aldo-keto reductase family 1, member D1)
- Alad (aminolevulinate, delta-, dehydratase)
- Alas2 (aminolevulinic acid synthase 2, erythroid)
- B2m (beta-2 microglobulin)
- Bcs1l (BCS1 homolog, ubiquinol-cytochrome c reductase complex chaperone)
- Bmp2 (bone morphogenetic protein 2)
- Hjv (hemojuvelin BMP co-receptor)
- Hmox1 (heme oxygenase 1)
- Hp (haptoglobin)
- mt-Ts1 (tRNA serine 1, mitochondrial)
- Myo18a (myosin XVIIIA)
- Piga (phosphatidylinositol glycan anchor biosynthesis, class A)
- Scn2a (sodium channel, voltage-gated, type II, alpha)
- Smc1a (structural maintenance of chromosomes 1A)
- Stat1 (signal transducer and activator of transcription 1)
- Tfr2 (transferrin receptor 2)
- Tnf (tumor necrosis factor)

Disease: Iron Overload
An excessive accumulation of iron in the body due to a greater than normal absorption of iron from the gastrointestinal tract or from parenteral injection. This may arise from idiopathic hemochromatosis, excessive iron intake, chronic alcoholism, certain types of refractory anemia, or transfusional hemosiderosis. (From Churchill's Illustrated Medical Dictionary, 1989)
Identifier: DOID:9005725
Synonyms: BMP6-RELATED CONDITION
Parent terms: is a iron metabolism disease
Child terms with annotated genes: hemosiderosis (3); hemochromatosis (22)
